Disease: third cranial nerve disease
Species: Danio rerio
Database: Alliance of Genome Resources disease annotations
Description: Diseases of the oculomotor nerve or nucleus that result in weakness or paralysis of the superior rectus, inferior rectus, medial rectus, inferior oblique, or levator palpebrae muscles, or impaired parasympathetic innervation to the pupil. With a complete oculomotor palsy, the eyelid will be paralyzed, the eye will be in an abducted and inferior position, and the pupil will be markedly dilated. Commonly associated conditions include neoplasms, CRANIOCEREBRAL TRAUMA, ischemia (especially in association with DIABETES MELLITUS), and aneurysmal compression. (From Adams et al., Principles of Neurology, 6th ed, p270)
Identifier: DOID:562
Synonyms: cranial nerve III diseases; disorder of oculomotor nerve; oculomotor nerve disease; Oculomotor Nerve Disorder; oculomotor nerve disorders; Oculomotor Nerve Palsies
Parent terms: is a ocular motility disease; is a cranial nerve disease
Evidence codes: IEA electronic annotation

Associated genes (1):
- ntrk2a (neurotrophic tyrosine kinase, receptor, type 2a): marker via orthology, IEA based on Ntrk2 (Rno)
